Gene list: Plakophilin/Delta catenin
Species: Homo sapiens
Database: Harmonizome dataset InterPro Predicted Protein Domain Annotations
Link: https://www.ebi.ac.uk/interpro/entry/IPR028435
Set type: protein domain
Association: protein-protein domain associations by sequence similarity to domain signatures
Measurement: association by computational motif search

Genes (7):
ARVCF, CTNND1, CTNND2, PKP1, PKP2, PKP3, PKP4
